Organism: Mus musculus
Source: miEAA, miRTarBase mature

microRNAs (1):
- mmu-miR-301b-3p

microRNA set: Szrd1
